Organism: Homo sapiens
Source: ChEA3, ENCODE ChIP-seq library
Content: genes bound by the factor in one ENCODE ChIP-seq experiment

Putative targets (2065):
SNHG10, NPHP4, ANKRD46, WDR75, CDC50A, CCDC15, ONECUT2, ABCA7, ZNF138, DYNLRB1, NCDN, PEX1, RND1, LRRC47, NEU1, ZNF93, AKTIP, NUCB2, NECAP2, HS3ST3B1, ZNF574, XRCC3, RPS4X, VPS35, JAKMIP1,
ALG5, ZNF724, MTHFD2, ZNF502, TEX261, PGBD2, NUMB, DDX18, LIN37, PDP2, GEMIN8P4, RCL1, RHEB, MLEC, RBM25, WDR5B, GPR180, ZNF252P, RMI2, ERH, COPS8, UVRAG, ZMYM2, ZNF563, EEF1AKMT2,
CDKL5, LRRC45, TPRN, TRIM52, WDR70, JUND, B9D2, DROSHA, TRAF2, PDIA6, CRKL, CTNNBIP1, RNF121, ZNF416, SLC33A2, CHKA, KANK3, LRRC59, ERGIC1, DHCR7, ATAD2B, SELENOF, TIGD4, MIPEP, ANKHD1-EIF4EBP3,
ID2, LINC00339, NET1, CASP8AP2, YTHDF2, GOLIM4, FZD4, FARP2, DET1, SDHAF1, HTT-AS, GNB1L, RPS14, OTUD5, CETN1, DCLRE1C, ZNF273, ZC3H7A, ZNF70, CUTA, EXOC4, SCAF8, AGFG2, ALDH6A1, ZFTRAF1,
METTL13, FLAD1, GDI2, PKNOX1, ERAP1, HNRNPA1, SLF2, PLD3, PRAME, NCAPD3, ARL8B, MTERF1, TYW1, NIPAL3, DNAL4, PER2, TRPT1, INTS11, RAD54L, USP22, UFD1, ZNF16, GM2A, ZKSCAN5, PPP6R3,
HBP1, KHSRP, WASF2, HNRNPD, CEP57, TTK, OGDH, PATZ1, CCDC137, CCDC148, MOSPD1, RAB39A, DPY19L3, TUFM, SLC48A1, RPL11, SEMA6C, PHB2, SAP130, FAM117A, GPN1, PML, HSPD1, RASSF7, GLO1,
SNORD104, HOOK2, CCDC121, PIGA, THOC5, KANSL2, ZNF398, HNRNPH2, FAM185A, FLVCR1, CACNA1G, TMEM161A, RNF216P1, BAG4, TARS1, TIGD3, POMT2, FH, LIX1L, PSMA3-AS1, PURB, SSBP3, ZNF7, GDE1, CAND1,
COG8, GDF11, TEKT4P2, SARNP, NONO, WDR62, GLS, RABGGTA, INHBE, PPARD, NANOS1, CKS1B, SUOX, TRIB2, TMEM120A, SIX5, EIF1, ZNF564, API5, RNF214, CBX5, ANGEL1, ACAT2, WDR59, RALGPS1,
ZNF678, NEDD1, ZNF75A, SLC15A4, ADORA2B, CCT6A, SSBP2, MEF2D, MPHOSPH8, RER1, NARF, LETM2, RNF4, IGSF9, ANKHD1, NCBP1, P2RX4, NUBP2, DHTKD1, ETFB, NAIF1, DPH2, OAZ1, ABHD2, CNPY3,
MACO1, RGL2, ZNF543, ZNF767P, POLR2J, PHF5A, ZNF628, AP4B1, JUN, ARVCF, RAB11B, ZKSCAN8, MSMO1, PEF1, TKFC, RPL36AL, HNRNPA1P10, GANAB, GOLGB1, NUDT16L1, GNA11, WASHC5, DERL3, DRC3, HDAC4,
UQCRC2, TNRC18, CAMTA1, TRNP1, UNG, DANCR, DHRS7B, HSP90B1, TAMM41, TRAPPC10, PRC1, RPA2, DNAJC27-AS1, TCP1, MIR4449, PLPP6, TIMM10, EEF1G, MAP4, HNRNPDL, ZNF649, DRAP1, BRIP1, SMARCA2, SLC25A42,
BCS1L, PMF1, STK11IP, ORC6, CDCA3, WDR81, DMWD, EIF4G2, AFG2B, USP16, CCNB2, MRPL2, E2F7, ZNF394, COG2, ZNF789, MED29, ZNF212, MRPL47, NFKBIB, LMBR1L, TPD52L2, AP2A1, SUGT1, HNRNPUL2-BSCL2,
TSFM, FOXO1, ELMOD2, HACL1, CHD8, CEP89, DCLRE1B, TYK2, GUSBP2, GATAD2B, CDCA2, MSX1, GPN2, BAIAP2, MRTFA, SEC24C, ATP5MK, EDF1, TIGD7, RPL26L1, AKAP8L, ANKRD27, PRR13, OXSR1, ZSCAN32,
LSM1, CREB3L2, GLCE, HNRNPUL2, RPS27L, BLOC1S3, SANBR, TTC5, OAT, DCUN1D4, PLPBP, RNF157, PYCR2, DCAF4, HMGCS1, DCTN4, AP3M2, SNRNP40, SUFU, TP53TG1, RARS2, GLA, LRCH4, MRPL40, THAP7,
TXNDC9, PSCA, YIF1A, SHOC2, MTOR, TRAF6, RBX1, GNA12, TACC3, LMO4, CEP131, ARHGEF10, ANAPC11, SGF29, ZNF772, TBCB, CDKN3, ZNF555, SNRPE, APLP2, CEP20, ZNF774, SCYL3, TAOK3, FBXO24,
SLC25A28, IL6ST, PCSK7, MCM10, UTP23, TIMM17A, YJU2, TP53I3, PRKCQ, PIGM, SNHG20, PTBP1, PDK2, CTSA, ZBTB20, METTL5, ADAD2, COX4I1, ZNF788P, OSBP, CCDC28A, CDC23, EPB41L4A-AS1, CRBN, HNRNPC,
TMEM45A, RPL5, MYH14, PAK4, PPFIBP1, HEY1, TRMT2A, RPS6, SUN1, RPL7L1, UBE2F, MPC1, NSMCE2, PRPF8, ZNF626, MED7, MEGF9, ZNF107, GTF3C1, ZNF681, POLR3GL, RFX2, JMJD6, HMGN1, ARFGAP1,
AGFG1, RRP9, TPX2, H2AZ2, QPCTL, TMEM8B, RNF20, IER2, SHC1, TUSC2, NAA60, GFM1, TMEM91, DNM2, MDC1, MIR4442, DRG1, ZNF672, ZNF547, MNX1-AS1, ELAC1, ZFPM1, NMRAL1, RBMX, SLC43A2,
CBLB, PEX12, RAB5C, JAGN1, MTFR2, EIF2B2, ZNF497, FIG4, POFUT1, SYDE2, OST4, RAB4B-EGLN2, WDR37, POU3F1, RAD1, CCNG1, HDAC6, GLRX5, PPIL1, COPS7A, PAFAH1B2, NF2, ABAT, NAT9, YDJC,
MAPK8IP3, ZNF43, SCAI, E2F1, FAM117B, MOGS, BAD, TCERG1, CEP152, ZNF277, NEMP1, ACOT8, YPEL1, HGS, DCTN3, ZNF22, CCDC116, ENO1-AS1, GMNN, CDIPT, MRPL43, SLC41A1, DBP, EPB41, PRXL2B,
FXR2, BOLA3-DT, CYB5R5, VPS33A, DENND6B, RFWD3, KDM4A, TMEM97, HCCS, ERGIC3, MIEF2, ALKBH5, CPTP, RBM14, FRS3, HACL2, PSMB7, CPD, RRN3, MBD2, PSMC3, PPP2R5D, SIRT2, RHOT2, ELAVL1,
ARFRP1, KLHDC2, RNFT2, THAP1, ATP6V1E1, ERI3, TIMM17B, ACTL6A, ASPM, DNAJC7, BAZ1B, FCHO1, DDA1, CDK16, ZKSCAN3, RNU6ATAC, EIF2B4, SMARCD1, LTN1, RPN2, ADRM1, ZFYVE21, PLEKHH3, LRRC28, PMS2P4,
NOL9, TTLL5, SKA2, ZMYM5, CCDC12, TMEM184C, ZNF696, CCDC90B, MEGF8, ZNF700, ARRDC4, MARCHF8, METTL18, PWWP2A, WASF3, MTRR, TBCCD1, P4HB, RBM39, ZNF197, GABARAPL2, ZDHHC24, FAM76B, METTL27, LRRC20,
PLEKHH2, PFN4, TAF5L, TSLIG3C, CEP192, CALU, BLOC1S1, MGAT2, ADPRS, THAP8, POLR2J3, UBE2J2, GIPC1, HSPA5, STARD3NL, RNF115, NFE2L1, NGDN, ATP5F1E, PPP2R5E, ANKRD36, RPL13A, TNPO2, CUEDC2, SERTAD3,
NCK1, ELK1, CYB5B, SCUBE1, NUDC, SDHD, MDN1, ARL2, MAPK9, DIAPH3, ILK, MMAB, TAB1, STRIP2, NCKAP1L, MRPS12, IFI27L1, ENTPD3-AS1, ATP5PD, PNN, PPIA, FRG1, SNRPD3, XPO1, STAT2,
SEC61G, KDM4D, HERC3, PADI2, MLLT1, NBR1, RBM4, GRPEL1, ALKBH6, ZDHHC12, AP3D1, DDX11, BABAM1, STOML2, ANP32A, EMC9, ZNF707, MIIP, BSDC1, ASB6, RBM48, ARAF, ZNF598, HNRNPAB, PGAM5,
MIR210, USP1, CREB3, PPP1R3F, BUD23, RRP8, FNBP4, COA4, SLC25A1, QTGAL, RUMY4, KIF22, HDLBP, TBCE, HSF1, TBP, PLIN3, RPS17, PAAF1, PAN2, ASL, SUN2, NFATC2IP, ATG9A, FNTA,
RPSA, RAD51AP2, RRP36, SSX1, POLRMT, ZNF695, KRABD5, RUMY2, MRPL23, PAK1IP1, RNF181, ATXN1L, CEBPG, SFPQ, ZSCAN30, JPT1, MRPL37, MPZL1, AK2, FRYL, CERS6, APPL1, ACYP1, NAXD, RERE,
POLR2I, EFCAB11, PDIA4, USP42, RIOK3, PASK, ZNF3, TMBIM6, KDM3A, TOP3B, RBM8A, UBE2F-SCLY, SPSB3, ARID4B, ZNF548, RALB, KAT6B, VMA12, BMAL1, IP6K1, ZSWIM1, MCM3, GLI4, ZFAND2A, FKBP14,
TCAF1, FYTTD1, ZNF709, TRIM45, FAM120AOS, CFAP184, FUNDC1, WHAMM, KPNB1, ZC3H6, PGBD1, EBP, BANF1, AMD1, RBM42, FLYWCH2, ZNF629, ZCCHC4, TAF1C, CAGE1, ALKBH7, IFT27, POLQ, KDM4B, ARL16,
FTL, MTMR14, CCDC61, COX7A2, CANX, NACA, ZNF646, BRWD3, ELL, THG1L, SDF2L1, PDZD7, ATP5IF1, LSM4, PSME3IP1, PPP4R3B, TENT5B, OTUD3, HAGH, CEP68, SLC25A19, PDE6D, EMG1, CDC25A, ROGDI,
OLA1, FANCM, PJA2, CORO7, HARS1, ZNF718, CCDC146, SORT1, UACA, PIN1, RPS7, MANBAL, UBXN6, CNOT3, MAPK7, SLC11A2, MAP2K3, NBPF1, YBX1, KATNAL2, POLR3K, RPS3A, C1GALT1C1, ANKRD11, TPRKB,
DDX50, ERF, ZNF519, BLM, AP1AR, EIF5A, GPR108, NDUFB5, CWC15, TIMM44, GPX4, ZNF799, PCNP, MRE11, CCT6A2P, TECPR1, HTT, DCAF17, MSANTD4, IL11RA, NOL6, TXNL4B, DNAJA1, DCAKD, FANCF,
HIPK1, HMMR, DDX46, SAAL1, ZFP36L2, GBA1, ERV3-1, MDM4, RPS19BP1, GART, ZNF554, BPGM, MED4, GOLPH3L, PCBP2, ZNF148, RSPH1, UVSSA, SYNGR4, HSCB, GOT1, TECR, COPS4, GINS2, UBE2S,
ACTR1B, IMP3, ORC3, MBD4, TSTD2, SOCS5, YPEL5, ORC2, BCR, SON, NEK4, SEPTIN2, EIF6, ZNF691, TMEM53, HYKK, PYCR3, ATP5F1B, OS9, HSPE1, KCNAB2, TMTC4, DHX30, NFYA, ELP4,
SAMD4B, TPCN1, MRPL18, ZSCAN9, SELENOO, ZBTB43, PRADC1, CALR, BOLA3, OIP5-AS1, SNRPA, RPLP1, SCO1, FGF22, SLC39A3, HIP1, CHAF1A, SRP68, MSH2, DRC10, RPE, PIGS, STIP1, CRELD2, RTN4,
NUF2, ATP5F1C, CALR3, GEMIN7, CTNS, DNAJB5, PCCB, TDRKH, LMOD1, IER5, ABCA11P, SETD3, PHTF2, POLD4, DGCR8, SLC46A3, DHX38, SEC11A, BICRA, GRK6, ANKRD30BL, BAMBI, PIP5KL1, TRIM32, SH3GL1,
BOP1, REEP6, NCSTN, ZSCAN20, PODXL2, KHDC4, ARL6IP6, CYP2R1, IL10RA, EIF5B, LUZP6, IBA57, SHARPIN, L3MBTL2, ANP32E, HSPA1L, BBX, ACTR6, PRR11, SFXN3, ZFP91-CNTF, NR2C1, NMT1, SLC39A1, AIP,
ISOC2, PGD, PITRM1, MIR22HG, GUSBP4, PPM1K, APEH, SARS2, MAF1, F11R, LPCAT3, TMA7, SMARCD2, WIPI1, RPL37A, KLF5, OSBPL7, NOL7, ZBTB5, PMF1-BGLAP, FBXO5, RTTN, MAML1, STARD5, RO60,
ARL2BP, NDUFA6, DHRS4, PXMP4, YLPM1, UTP6, ZWINT, GSTZ1, ZDHHC9, ABCB7, ESS2, ZSWIM4, URB2, RUVBL1, SP1, RBM45, MTHFD1, ZNF274, ZBED5, GGCT, TMCC2, PPP1R7, ZNF837, ACTR2, DCAF7,
ZNF250, HRAS, CCDC8, BCAS3, LAS1L, ZSCAN25, PHPT1, PAIP2B, TRIM41, BUB3, DCAF11, WDR89, AP5Z1, NUDT22, GNAI2, RPL36A-HNRNPH2, TSPAN31, RUFY2, ACAP2, MYH10, VBP1, RSL1D1, SFXN5, MXD1, ZNF425,
CEP85, TTF2, PGP, COQ8A, CCDC51, NAA10, PANK2, SLC27A1, ZNF417, ATP6AP1, PEDS1, NGRN, MTMR4, HNRNPR, ACTN1, SETD5, EDEM3, DEXI, NUAK2, ZNF621, SOD1, DNAJB1, PDCL, TMEM9, MED19,
FAM76A, MANF, NOC3L, KIF24, TTC16, ZNF597, MTR, CORO7-PAM16, HPCAL4, AARS1, NUDT16, UBE2I, DHODH, ALYREF, ZSCAN21, DCTPP1, RRP7A, IFT46, NKIRAS2, SYS1-DBNDD2, SPAG7, MAP3K14, PDXP, ZNF726, NUCKS1,
ELOC, CDK5RAP3, HIF1AN, STARD4, TBC1D22B, SSR4, DRC2, CEP162, DNAJB11, PKP4, CDKN2D, ZNF419, GCSH, FAM32A, ENO1, GP1BB, PRKACA, COPG2, DEPDC5, MIR3188, NLE1, NOM1, GNAZ, ELMO2, TIPE1,
PIWIL2, DOLPP1, MIR210HG, SPC24, TMEM217, MDP1, METTL14, PDCD2, MICALL2, FYN, NUP98, CDK5R2, GALNT18, PRR14L, OPA3, ZNF326, AGPAT1, COX6B1, HSPE1-MOB4, TFB2M, AMMECR1L, SNRNP25, TOMM22, PGK1, TMX2,
SQLE, SRP19, PNPO, CTTNBP2NL, TMEM170A, AASDHPPT, FRMD5, TOMM40, UGGT1, ACO1, PARP3, DENR, CINP, PCNA-AS1, MARCHF2, CCDC134, PUF60, SLC39A9, RMI1, SLC25A25, MIR4519, SSRP1, PARD6B, KBTBD3, VPS53,
PAXBP1, COPZ1, ESR2, TARS2, INPP5E, ZNF251, TRMU, TNKS, PTRH1, ATP6V1D, MAN1A1, BTD, MTG1, KDM1A, PCLAF, SYS1, KCTD9, RAB40C, COMMD4, ZFP62, SNX11, GPATCH4, ZNF460, PTP4A1, CSPP1,
DERL2, KRTCAP2, COX8A, SAP30L-AS1, CNOT12, RPL18, MED30, HEXA, FDFT1, ZNF77, LEO1, CCNK, TNRC6B, HS2ST1, TOMM5, ZKSCAN4, NIP7, GET4, CHTF18, WARS1, SHKBP1, ANKS3, JPT2, COQ7, STX10,
SNX17, CHST2, ANKRD39, MED20, JUP, ZNF34, STK11, MIR639, DENND4A, ITFG2, AKAP17A, ARHGEF18, ANKZF1, ZSCAN12, TOMM40L, MEX3B, DIDO1, ELAC2, CCDC180, ATPAF2, NUDCD2, METTL9, PYCR1, SEMA4F, PIGO,
MPV17L2, ME2, CCDC85C, PSMG1, HMGCR, ZNF431, POLR3A, G3BP1, ZNF142, RBM22, GGA1, RUVBL2, KDM3B, HDAC11, PRPSAP1, HOMEZ, FBXL6, POLR3C, PRPF40A, CENPF, RBM27, USF3, KATNB1, MTMR12, ATP6AP2,
FICD, MARS1, ANKRD49, RMND1, CDC45, TBC1D22A, TRAPPC6B, ENTPD7, MNX1, PTPN1, ZNF619, ZNF671, NSMCE4A, TAF8, LZTFL1, ANKRD16, SGO2, CNNM3, RRAGC, MIR658, UBE2Z, ZNF595, DHX8, HNRNPK, ATF7IP2,
WBP11, HLTF, PEDS1-UBE2V1, NR3C2, PRMT5, RBM17, ZNF17, FAM156A, ZNF202, USP20, STX5, HDAC1, GNAS-AS1, CCT3, ZNF776, SNX5, KMT5A, BAK1, NUDT2, TTBK2, CRELD1, RUBCN, PPP2CB, CRNDE, GPR137,
DCAF15, PRMT1, TMX2-CTNND1, DNAJC30, RGS9BP, MYLIP, DNAJC16, UPRT, KLC4, RCN2, ETV5, LIN52, CHEK2, MOSPD3, PPP1R14B, PMS1, ATF6B, SIRT1, CSNK2A2, GBA1LP, EIF5, BFAR, JADE3, HNRNPA0, UTP11,
GALNT10, H2AZ1, TPRG1L, ZNF267, TRAFD1, CCNL2, DPH7, POP5, CS, CSE1L, LLGL1, PSMA5, TSPAN3, POU3F2, SNAI3-AS1, ENSA, MED8, IFT122, LMAN2, CETN4P, SCARNA2, HYCC1, CHCHD7, CLASP1, TUBB4B,
LCA5, DNAI3, CREB3L3, ARID3B, NUDT18, TBC1D12, CYB5A, CNOT1, SIVA1, ERICH1, PPP3CA, DENND2C, PSPH, EPM2AIP1, RPL10, ZNF195, POLD2, USP14, E2F3, BBS10, SCAND2P, SPTLC2, SF3B5, TSPAN15, HINT2,
RCC2, FKBPL, HAUS6, MATCAP1, UXT, ARHGAP19, TMEM198B, HARS2, COMMD5, SF3A3, CBX8, PSMD1, DGCR2, VEZT, SH2B1, TRUB2, MARCHF3, POLR2J4, TPP2, ENOPH1, WDR6, ZNF211, TRIM24, PSMB3, KDM6A,
PARL, TRAF7, CD320, ZC3H10, NDUFAF4, HMOX2, SLC26A2, CLSTN3, ZNF496, FAM133B, LRIG2, DNAJC14, GLTP, ABHD17B, ZSCAN23, SLC52A2, CNDP2, EMC8, PRKAB2, MPRIP, FMNL3, RSPH4A, RP2, ARL2-SNX15, DMAC2,
RNF6, TECPR2, UGP2, SLC9A8, WDTC1, BCKDHB, ARID4A, FKBP8, JMJD8, FHIT, XRN1, SPC25, ACO2, TTYH3, RINT1, PSKH1, SAXO6, R3HCC1, MBOAT2, DDX49, ASF1B, SLC35B2, RNF216, TTC13, RELCH,
KCTD2, MBIP, ZNF271P, PLA2G15, ATP6V0A2, PTK2B, PACSIN2, PPM1B, TRMT10C, CDC25C, STIL, WDR7, GGPS1, RSBN1L, DEF8, HLCS, TFCP2, PPOX, BNIP3L, EHD4, ZNF493, NDUFAB1, ZNF430, MRPS33, RGS5,
BAHD1, TLN1, TADA2B, SCLY, TRIP11, ERVK13-1, PABPC4, SLBP, ERCC3, ARRB2, ISCA2, PSMD11, GSTT1, KIAA0319L, UBALD2, AK9, STAG3, POLM, AARS2, ZDHHC5, TCTN2, NRXN2, THOC1, COQ4, HIBADH,
HCG25, THAP9, SLC25A37, SMAD2, ZNF680, GPR137C, ZNF572, SECISBP2, ERCC2, RNF5P1, OSBPL2, LINC00240, PLAGL2, MXD4, DUSP10, ATG16L1, WBP1, CIPC, FASTKD3, ZNF35, TIMM50, ZRANB3, MTERF2, EIF2S1, LMTK2,
ZSCAN2, ZNF787, EEA1, SLC35A1, MCU, GBF1, KCTD5, GTPBP4, SLC25A36, GPC2, ZBTB8B, ZNF669, CIT, PCF11, SLC25A3, OTULINL, FGD6, MON1B, TK1, ZNF134, ZDHHC13, TARBP2, TRIM35, RNF168, FAR1,
EIF4A1, CCDC159, CREB3L4, VPS4A, KLHL25, STK40, MVD, ADSL, MIR663A, ING1, MCM5, POLDIP2, EML2, PLAG1, USP15, TM2D1, GATAD2A, PSMC3IP, RARS1, ZKSCAN1, PC, PCYT1A, PPP2R1A, TRAPPC11, TRIM68,
NDUFA11, SGTA, PTP4A2, TIMMDC1, IMMP1L, TMEM216, TMEM167A, MRPL4, MEX3C, WDR45, COPS9, SLC38A12, BRD7, ETF1, TMEM143, PPP1R15B, UBP1, MYH9, SNX32, ZNF708, PPFIA3, STAG3L4, TRAM1, ZBTB48, COPA,
MUS81, SPRYD4, SNRPD2, TRAPPC6A, R3HDM1, PGAP2, LNX2, CNOT8, ARL6IP1, CDC20, SPRYD7, LMAN2L, ZNF253, RPS15, TMEM138, EIF1AD, NOP53, RPL36, HEYL, DPP3, MLH1, TMUB2, ZNF324B, RSPRY1, DDOST,
DLGAP5, PFDN5, CDR2, SRP14, SRRM3, THAP7-AS1, CETN3, COPE, GNPTG, RPUSD3, TFB1M, MFSD12, VKORC1, AEN, ARFGAP2, HSF2, CHCHD3, CETN2, METAP2, RAB3A, ZNF517, RSF1, DOCK4, CYB561D1, PCGF1,
MECP2, GLCCI1, CKAP2L, TMEM94, DDX39A, CLNS1A, RAB2B, GMPPB, NACC1, ZNF599, PIGN, MRPS2, MAST4, XRCC4, ZNF552, KMT5C, YY1, CNNM2, SEC14L1, VAMP1, HNRNPLL, DUSP12, EXOSC6, EDA, ZNF441,
OGG1, SLFN5, ARHGAP19-SLIT1, TRAPPC2B, NUS1, TTC9C, ABCF2, MTPN, PCNT, RAB4B, METRN, KATNIP, MRPS10, SREK1, KCTD7, SEL1L, RRAGB, ERCC1, RHPN1, ZNF143, FBH1, ZFP91, STAT3, ZNF775, HINT3,
AKAP8, ZNF768, PDHA1, RAB40B, ABHD8, ORMDL1, CLSPN, SP2, HDDC3, PCYT2, LAPTM4A, NUP214, GSK3B, PNKD, ZNF23, FAHD1, AMER1, DNAJC3, JRK, RBM14-RBM4, CAB39, CRYZL1, DDB1, HABP4, NUFIP2,
OSBPL3, AAAS, ST3GAL3, PPIB, CNST, EIF2AK3, AKAP13, DNLZ, CEP164, IRS2, NXT1, ZNF367, PNKP, POLR1D, FAM161A, GCDH, PDCD11, MARCHF6, ALG12, POLR2C, DHCR24, GTF3C5, SRM, PDPK1, SWSAP1,
CLUHP3, BBIP1, CHD6, PSMD6, ZNF8, TDG, AURKAIP1, STRBP, TYW1B, MVK, SF3B4, SEPHS2, ABCB8, WASHC2C, ESCO2, CEP120, GPR155, ZNF174, GOT2, TGFBR1, MAPK14, ZNF57, CHPF2, KIN, ACTL6B,
DAZAP2, ZNF213, CD82, DSCR4, MRPL28, TOM1L2, ZBTB3, PAIP1, RFX1, HSPA8, CENPA, ZNF92, GUSBP1, LRRC14, TGS1, AFMID, PAF1, NDUFS8, INTS4, SF1, ATF4, RCOR1, SELENOI, PARS2, VCL,
PRKD2, FKBP3, BHLHE40, ANKRD34A, MCM7, PTMA, TMEM129, CHCHD2, OGFOD1, HES6, RWDD4, RAB5B, BICD2, IPO9, GTPBP1, HINFP, RPL13AP5, STARD7, SLC19A2, ZNF44, RRBP1, ZNF445, RPUSD1, EIF3G, RBM15,
WFS1, DCBLD2, SEM1, ZSCAN26, ORC5, BRIX1, SNORD60, WDR25, ZNF823, RPS20, SPHK2, ECSIT, LAMP1, DENND4B, IER5L, POLR1H, ATM, CENPM, ZNF101, TAF6L, PNP, ZNF714, CCDC82, DDIT3, STOML1,
INTS1, ARV1, RNF41, SLC9A1, MTF1, MICU1, TOP2A, RPS6KA5, TM7SF2, FAM3C, PPM1F, ZNF584, KLF7, KHDC1, RPLP0, CCDC59, TROAP, TOX4, FBXO31, SSR3, ORMDL2, NSDHL, DSCR8, MSRB1, SHPK,
ALG11, SLC25A44, XAB2, CAT, AAMP, NUDT21, IDI1, PSAT1, TXNDC16, SCAMP2, CYLD, DDX24, ZFP41, EVI5L, BBS12, LENG8, TMEM68, ATF7, SND1, CCNF, TCF15, UCHL5, MIR1539, SLC30A6, AKAP5,
YJU2B, RBBP4, DPP8, METTL23, GFPT1, ACAA1, ANKRD54, VMAC, SNHG11, ITSN1, CRY2, RNF13, NEURL2, PIK3C3, MPP1, SRSF6, GRN, TMEM60, ARHGAP33, ZSWIM3, FOXO3, RFFL, RECQL4, MZF1, RANBP1,
KLF6, SAP30L, RPL36A, YPEL2, KIF14, LINC01446, ZNF687, KCNQ1OT1, ARFIP1, RABGAP1, ZNF440, ZCCHC17, TRAIP, NABP2, ATXN3, ABCD4, USP5, LENG1, KIF1B, COTL1, LCMT1, CAMTA2, OSBPL9, CDK4, ZNF429,
NDUFB7, DDX54, RPL18A, ZNF594, GYS1, FAM199X, RAB12, CYB561A3, TMEM205, HMGB2, VCP, PRPF18, NRBP1, CFAP36, OTUB2, YWHAQ, YWHAZ, RAB8A, CACYBP, PEX16, GOSR1, SEC31A, TULP3, KIFAP3, NPC2,
STT3B, FANCI, SNORA50C, ZNF443, AP4M1, TMEM50B, EIF3J, INTS3, ZBED8L, FOXN2, SDHB, LYST, ARL13B, ZNF668, GNL3L, ZNF501, IDH3G, MAP3K3, NPAT, MIR3652, CYTH2, KIF20B, DNAJC11, NFIL3, KLF11,
CCT7, STT3A, MAEA, RPL26, MAP1LC3B, ZNF620, CROT, PQBP1, DDIT4, SPDYC, HERPUD1, RNF34, EHD1, SP3, DNAJC27, JRKL, ZNF805, AMDHD2, CDK2AP2, SMIM26, ZNF623, INCENP, MEAK7, ZBTB39, TIMM8B,
MIR4479, RIOK1, EXPH5, PLCL1, PPP2R5A, ZNF324, FRG1BP, XTBD1, HIBCH, NOMO1, ZRANB2, MAFA, FLVCR1-DT, PPIL2, TMEM160, DACT3, VPS4B, ATP5MC1, SNRPD1, BYSL, SPRYD3, PSMB1, NSMCE1, PHF20, FOXK2,
ZBTB7B, EXT1, ANO10, B9D1, AQR, SZT2, PCYOX1L, CDCA8, RPS9, MRPL12, SLC2A8, MORN1, CHEK1, SDR42E1, HJURP

Experiment (factor, cell type, genome): SP2 K562 HG19
